# peeling skin syndrome 2

Organism: Drosophila melanogaster
Source: Alliance of Genome Resources disease annotations
Evidence codes: IEA electronic annotation

A peeling skin syndrome that has material basis in homozygous or compound heterozygous mutation in the TGM5 gene on chromosome 15q15.2.

Associated genes (1):
- Tg (Transglutaminase): implicated via orthology, IEA based on TGM5 (Hsa)

Identifier: DOID:0070521
Synonyms: acral peeling skin syndrome; APSS; peeling skin syndrome, acral type; PSS2; TGM5-RELATED CONDITION; TGM5-RELATED DISORDERS
Parent terms: is a peeling skin syndrome
